Organism: Homo sapiens
Source: Probes & Drugs

Targets (4):
- CYP2C9 (cytochrome P450 family 2 subfamily C member 9): biochemical pActivity 4.6
- LEF: biochemical pActivity 4.9
- CYP2D6 (cytochrome P450 family 2 subfamily D member 6 (gene/pseudogene)): biochemical pActivity 5.7
- CYP2C19 (cytochrome P450 family 2 subfamily C member 19): biochemical pActivity 4.9

Compound: CGP 43487
